Gene list: PMC8046804-41467 2021 22478 MOESM8 ESM.xlsx-MutSigCV AA-TCGA-Supplementary Data 5 Lists Of Significant Mutations Computed With MutSig In AA Dataset MutSig File TEAD1
Species: Homo sapiens
Database: Enrichr library Rummagene transcription factors
Study: PMC8046804
Set type: gene sets mined from supplementary tables of open-access papers
Resource: https://rummagene.com/

Genes (10):
CD200 CDH1 GATA3 HNRNPA3 MAP2K4 PIK3CA POU2F2 PTEN RUNX1 TP53
